Organism: Homo sapiens
Source: Enrichr library PFOCR Pathways 2023
Set type: genes read from a pathway figure of a published paper
Resource: https://pfocr.wikipathways.org/

Genes (11):
NUMA1, BAX, MAP2K4, CAD, DAXX, BMF, BID, XIAP, RIPK1, FADD, DIABLO

Gene set: PMC4184971 F4
Study: PMC4184971
